Organism: Homo sapiens
Source: Harmonizome dataset KEA Substrates of Kinases
Set type: kinase
Association: substrate-kinase associations from low-throughput or high-throughput phosphoproteomics data
Measurement: association by data aggregation

Genes (3):
- MAPK8IP1 (mitogen-activated protein kinase 8 interacting protein 1)
- MAPK8IP2 (mitogen-activated protein kinase 8 interacting protein 2)
- MYL12B (myosin light chain 12B)

Gene set: MAP3K12
mitogen-activated protein kinase kinase kinase 12. This gene encodes a member of the serine/threonine protein kinase family. This kinase contains a leucine-zipper domain and is predominately expressed in neuronal cells. The phosphorylation state of this kinase in synaptic terminals was shown to be regulated by membrane depolarization via calcineurin. This kinase forms heterodimers with leucine zipper containing transcription factors, such as cAMP responsive element binding protein (CREB) and MYC, and thus may play a regulatory role in PKA or retinoic acid induced neuronal differentiation. Alternatively spliced transcript variants encoding different proteins have been described.[provided by RefSeq, Jul 2010] (NCBI Entrez Gene Database, 7786)
Link: http://www.ncbi.nlm.nih.gov/gene/7786
